# C9orf25

Organism: Homo sapiens
Source: Enrichr library BioPlex 2017
Set type: proteins that physically interact with the named protein or belong to its complex
Resource: http://bioplex.hms.harvard.edu/

Genes (20):
- ATE1 (arginyltransferase 1)
- BTRC (beta-transducin repeat containing E3 ubiquitin protein ligase)
- FBXO10 (F-box protein 10)
- FBXW11 (F-box and WD repeat domain containing 11)
- GATAD2A (GATA zinc finger domain containing 2A)
- GATAD2B (GATA zinc finger domain containing 2B)
- GORASP1 (golgi reassembly stacking protein 1)
- GPR37 (G protein-coupled receptor 37)
- MARS2 (methionyl-tRNA synthetase 2, mitochondrial)
- MBD3 (methyl-CpG binding domain protein 3)
- MRE11 (MRE11 double strand break repair nuclease)
- MTA1 (metastasis associated 1)
- MTA2 (metastasis associated 1 family member 2)
- MTA3 (metastasis associated 1 family member 3)
- NBN (nibrin)
- OBSL1 (obscurin like cytoskeletal adaptor 1)
- RABGGTB (Rab geranylgeranyltransferase subunit beta)
- RAD50 (RAD50 double strand break repair protein)
- UBR3 (ubiquitin protein ligase E3 component n-recognin 3)
- WDFY1 (WD repeat and FYVE domain containing 1)
